diaminopropionate ammonia-lyase activity
Escherichia coli K-12, Gene Ontology annotations

Catalysis of the reaction: 2,3-diaminopropanoate + H2O + H+ = pyruvate + 2 NH4+.

Identifier: GO:0008838
Parent terms: is a ammonia-lyase activity
Aspect: molecular function
Evidence codes: IDA direct assay; IEA electronic annotation; IMP mutant phenotype

Genes annotated directly (1):
- ygeX (2,3-diaminopropionate ammonia-lyase): enables, IDA PMID:12596860; IDA PMID:12821154; IMP PMID:22904288; IEA
